# IRX1 human tf ARCHS4 coexpression

Organism: Homo sapiens
Source: Enrichr library ARCHS4 TFs Coexp
Set type: genes whose expression correlates most with the named gene across public RNA-seq samples
Resource: http://amp.pharm.mssm.edu/archs4

Genes (299):
POU3F4 MAGEF1 WSCD1 EPHB3 YLPM1 SBK1 TMEM47 TTC3 RPL17 AGAP1 CSNK1E ARHGEF40 LRCH3 CYP26C1 ESRRG EBF3 MSI2 VEGFA NLGN2 SOX1 RPS15AP38 NR2F1 KIF1B CBX1P1 TENM3
ZFTA CDH2 PLA2G4B CEP290 RP11-578O24.2 MAP2 GLIS2 ABI2 PTPRD TMEM178B FEZ1 RTF1 FIGN MVK NDN DEAF1 MRC2 FRMD4A TMEM65 DENND2A CFDP1 TCAF1 SCRT2 NFATC4 ZSCAN18
RAB11FIP3 CTD-2218G20.1 KBTBD11 GAREM2 TENM2 ASNSP4 IRX2-DT MARCKSL1 SLIT1 CNTFR ITSN1 RP11-141C7.3 HSDL1 GRIA1 TNIK SOX3 NKAIN4 ITGB8 NCAN ZDHHC11B KIAA1549 VGLL4 CFAP210 SEPTIN3 NXN
HES5 MATCAP1 EFS GDF10 AGPAT4 LSM14B ELMOD1 APP TSPAN11 EFNB2 CDH20 GREB1L EBF2 KIF21A PEG10 GOLGA2P10 RP11-130L8.3 MAP4K4 FJX1 RP11-377K22.2 ABAT ARHGAP21 DYNLL2 SRGAP3 POU3F3
HES4 BASP1 HNRNPA1P40 ZNF618 TSPAN18 SDK1 POU3F2 RP11-306I1.1 KIF5C NYAP1 WDR27 ADGRG1 SNRPFP1 PNMA1 B4GALNT4 DACH1 DIRAS1 NOVA1 HRK IGF2BP2 MN1 OTP C1orf226 EPHB2 SIX2
ARL3 TRIB2 PCDHGB6 KAZN SORCS2 PLPPR3 RPRML CDON ZNF395 DCLK2 RFX3 PTPRA GRIN2D RPL17P25 FGFR1 CEP250 NOTCH3 PCGF2 ZNF608 NTRK2 GPC1 RP11-727A23.1 CLIP2 QKI PCDH8
SPSB4 SOX21 CADM4 RP5-878I13.1 SIPA1L2 LLGL1 GBX2 NPAS3 RPL37P6 MAGED4B MMP15 ZMIZ1 DYNC2I1 SCHIP1 MEGF10 FGF11 AUTS2 IRX2 ZIC1 RGMA RPL23AP24 SCRN1 TIMP2 PIP4K2B PHF21A
DRAXIN TCEAL3 TMEM132C IDO2 GNB1 ANKRD20A7P AC009977.1 TRAPPC12 PTH1R GPSM1 FAM219A CACNG4 PLEKHG1 RP11-283C24.2 DTX3 GAL3ST4 EN2 MYEF2 CRB2 SIX5 ARVCF PXDNL STOX2 AFDN BRD4
RP11-325O24.5 B4GALT2 RILPL1 NOTCH1 TTYH1 DDR1 MIB2 TUBB2B POU4F1 SGO2 PAGR1 MEGF8 CCDC184 PTN DPYSL5 OBSL1 NETO2 MLLT1 SOX2 VANGL2 TRIM2 ELAVL3 CHST3 FAM171A2 GTF2IP1
NR2F2 DPYSL3 ANO8 CRISPLD1 ZNF423 ZNF219 SOX12 SEMA5B TMEFF1 CHPF2 MAP6 GNG2 CTNND2 TTYH3 JAG1 LIFR DPYSL4 RCOR2 DBN1 COL1A2 PLXNA2 GPC2 IGFBP2 ID4 CELSR2
PTPRS RUFY3 DCLK1 FZD3 C19orf81 CSPG5 FAM86EP RGMB UCHL1 NES IL17RD VIM DYNC1LI2 PHF21B AFF2 PHF2 EFNB1 SOWAHC RP11-76H14.2 SDC3 CDH4 DTX4 IRX5 PLXNA3 NAT14
LRRN1 LMTK3 MDFI CELF5 HEY1 NGRN HS6ST1 TRIM67 NCAM1 RPL24P8 EXTL3 LRRC4B TUBA1A AC024937.4 NDFIP1 NSG2 GPR173 DCHS1 NCKAP5 NPIPA3 FGFBP3 BOC PTCH1 IGSF3
